# infantile myofibromatosis 2

Organism: Caenorhabditis elegans
Source: Alliance of Genome Resources disease annotations
Evidence codes: IEA electronic annotation

An infantile myofibromatosis that has material basis in heterozygous mutation in the NOTCH3 gene on chromosome 19p13.

Associated genes (1):
- lin-12 (lin-12/Notch intracellular domain): implicated via orthology, IEA based on NOTCH3 (Hsa)

Identifier: DOID:0070667
Synonyms: IMF2
Parent terms: is a autosomal dominant disease; is a infantile myofibromatosis
